Transcription factor: Gata4 (GATA binding protein 4) (part 2 of 5)
Species: Mus musculus
Database: UniBind robust binding sites
Method: ChIP-seq peaks with a well-placed motif match, within 1000 bases of a transcription start site; from most of the collection's experiments

Genes with a site, most supported first, continued:
Stxbp6, ENSMUSG00000096349, Brms1l, Pole2, Gm47545, Tmx1, Timm9, 2700049A03Rik, Prkch, 4930426I24Rik, Hspa2, Plekhg3, Mir5135, Sipa1l1, Acot4, ENSMUSG00000113475, Acot3, Gm40474, Entpd5, Ttll5, Erg28, Gm22004, Sptlc2, Gm48873, Tshr,
Cep128, Gtf2a1, Gm26839, Gm48381, Fbln5, Rin3, Lgmn, Otub2, Ddx24, Ifi27l2b, Serpina3f, Serpina3g, Serpina3h, Serpina3i, Glrx5, Eml1, ENSMUSG00000112971, Mark3, Gm47474, Dync2i1, Rapgef5, Tmem196, Larp4b, Gm8784, Lgals8,
Gli3, Gm47665, Zkscan3, H2bc13, H2ac14-ps, ENSMUSG00000105238, H2bc14, H2ac15, ENSMUSG00000105580, H3c11, Prss16, ENSMUSG00000104771, H2bc4, H1f2, H4c1, E2f3, Uqcrfs1, Dusp22, ENSMUSG00000085770, 4930447K03Rik, Fam50b, Rpp40, Gm48746, Ppp1r3g, Fars2,
Lyrm4, Gm46411, ENSMUSG00000114491, Gm26877, Cd83, Dtnbp1, Gm47460, Stmnd1, Rbm24, ENSMUSG00000089131, A330048O09Rik, Ninj1, Tes3-ps, Secisbp2, 1700066J03Rik, Isca1, ENSMUSG00000089875, Gm47603, Gm47602, Ercc6l2, Cdk20, ENSMUSG00000113696, Rsl1, Zfp874b, Zfp729a,
ENSMUSG00000114923, Fastkd3, Mtrr, Trip13, Brd9, Gm46430, Glrx, Rfesd, ENSMUSG00000089827, ENSMUSG00000114554, Adgrv1, Hapln1, Lhfpl2, Tnpo1, ENSMUSG00000103545, Pik3r1, Cd180, Gm47849, Adamts6, Gm31452, AI197445, Pde4d, Plpp1, 4930544M13Rik, 4930467J12Rik,
Hcn1, Kctd6, Gm48370, Gm8438, Gm48163, ENSMUSG00000083606, Rtraf, Saysd1, Anxa7, Chchd1, ENSMUSG00000097577, Gm10248, ENSMUSG00000114288, Dennd6a, Hesx1, Cacna2d3, Cacna1d, Glt8d1, Spcs1, Sh3bp5, Ccser2, Sh2d4b, Gnpnat1, ENSMUSG00000096383, Gm49125,
Gm15221, D330046F09Rik, Gm49120, Ap5m1, Exoc5, Pip4p1, Rnase4, Ang, Gm49256, Traj33, Traj32, Traj23, Haus4, Cdh24, Gm17606, Dhrs1, Nop9, Nfatc4, Pspc1, ENSMUSG00000114948, Tnfrsf19, ENSMUSG00000115531, Gm4151, Pinx1, ENSMUSG00000114618,
ENSMUSG00000114621, Chmp7, Gm49164, Zc3h13, 1700108F19Rik, Naa16, Diaph3, Tdrd3, Gm22970, Lmo7, ENSMUSG00000088971, Mir5130, Kctd12, Abcc4, Dock9, Ghr, Oxct1, ENSMUSG00000087221, Gdnf, Lmbrd2, Skp2, ENSMUSG00000115151, Amacr, Retreg1, ENSMUSG00000115543,
Dap, 4930592A05Rik, Zfp706, Gm16137, Fzd6, Ebag9, Myc, ENSMUSG00000115693, Lynx1, Scrib, Plec, Sharpin, Maf1, Slc33a2, Mb, ENSMUSG00000086467, Myh9, Pvalb, Gm49490, Cdc42ep1, Gga1, Cby1, Josd1, Atf4, Grap2,
Mrtfa, 4930483J18Rik, Mchr1, Rbx1, Aco2, Phf5a, Csdc2, Cyp2d22, Ttll1, Mcat, Gm19277, Hdac10, Ncaph2, Lmf2, ENSMUSG00000118456, Prickle1, Pced1b, Amigo2, Lmbr1l, Tuba1b, ENSMUSG00000116223, 1700120C14Rik, Gm17349, Dazap2, ENSMUSG00000097093,
Acvrl1, Krt80, Spryd3, Calcoco1, Naa60, Ubald1, ENSMUSG00000068674, Txndc11, Cpped1, Nde1, Cep20, Gm49538, Mzt2, Ypel1, Dgcr6, Parl, Ap2m1, Eif4g1, Mir7680, Dnajb11, Tbccd1, C730014E05Rik, Gm46545, ENSMUSG00000087605, Tfrc,
Tnk2, Iqcg, Rpl35a, Zfp148, Gm49594, Zbtb20, Ccdc80, Atg3, Slc35a5, Gm18694, Zbtb11, ENSMUSG00000102101, Pcnp, ENSMUSG00000076360, Gm21050, Tomm70a, Cdc50c, Gm26019, Vgll3, Adamts5, Gm38477, Gm32865, Bach1, Mis18a, Cfap298,
ENSMUSG00000116607, Tmem50b, Cryzl1, Itsn1, 1810053B23Rik, 1700029J03Rik, Hlcs, Erg, Get1, ENSMUSG00000117039, Arid1b, Pdcd2, ENSMUSG00000116940, Zfp960, Lix1, Zfp213, Kctd5, Traf7, Snord60, Rab26os, Snora64, Mapk8ip3, Uqcc4, Jmjd8, Rhot2,
Fam234a, Crebrf, ENSMUSG00000117903, Hmga1, Gm49774, ENSMUSG00000086485, Mapk14, BC004004, Pi16, Pim1, Gm20161, Cmtr1, Akap8l, Cyp4f16, Marchf2, Kank3, Pfdn6, Wdr46, Psmb8, ENSMUSG00000096022, Gm17705, Atp6v1g2, Nfkbil1, Ddx39b, Gm22589,
Ier3, Ppp1r18, ENSMUSG00000087443, Ppp1r11, Polr1has, Polr1h, Enpp4, Vegfa, Mad2l1bp, Tomm6, Tomm6os, Nfya, Oard1, Mocs1, Gm20540, Kif6, ENSMUSG00000117009, Efhb, Pot1b, Sh3gl1, Chaf1a, Fem1a, Gpr108, Trip10, AU016765,
Gm49909, Myom1, Mettl4-ps1, Spdya, Lbh, Lclat1, Ltbp1, Strn, Gpatch11, Qpct, Dhx57, Sos1, Gm19696, Ppp1r21, Ston1, Mettl4, 2700099C18Rik, Gm50091, Gm7400, Map3k8, 4833419F23Rik, Gm50096, Mir1893, Gm28529, ENSMUSG00000117359,
Gm18763, Ccny, Gm15956, Npc1, Ttc39c, Taf4b, Aqp4, A830021F12Rik, Dsc2, Rnf125, Zscan30, Celf4, Iws1, Gypc, Apc, Sil1, Slc23a1, Cystm1, Pfdn1, Sra1, Tmco6, Ndufa2, Ik, ENSMUSG00000065145, Gm10544,
Pcdhgc3, ENSMUSG00000117919, Tmed7, Eif1a, Arl14epl, Gm19466, Cep120, AC163347.1, ENSMUSG00000118153, Fbn2, Rbm22, 2700046A07Rik, Gm50354, Gm50353, Nedd4l, ENSMUSG00000118163, Gm50221, Pmaip1, Afg3l2, Seh1l, Gm26910, ENSMUSG00000117891, Mex3c, Mbd1, ENSMUSG00000094153,
Smad7, Slc14a1, ENSMUSG00000117842, Zfp516, Fbxo15, Timm21, Cdk2ap2, Coro1b, Pcx, Rce1, Yif1a, ENSMUSG00000051133, Mus81, Rnaseh2c, Capn1, Atg2a, Spindoc, ENSMUSG00000099923, Zbtb3, Hnrnpul2, Ttc9c, Pepf, Vps13a, ENSMUSG00000046388, Anxa1,
ENSMUSG00000053279, Cemip2, Gm9895, Jak2, ENSMUSG00000118374, Asah2, Lipa, ENSMUSG00000117990, Gm47773, ENSMUSG00000114235, ENSMUSG00000087579, Hhex, Exoc6, Sorbs1, Pyroxd2, Gm50323, Nfkb2, Nt5c2, Mxi1, ENSMUSG00000118369, Smc3, ENSMUSG00000099746, Gm32441, Ccdc172, ENSMUSG00000092655,
Optn, Il15ra, Trdmt1, Cacnb2, Gm24670, Etl4, Enkur, Thnsl1, Pdss1, ENSMUSG00000069136, Tprn, Qsox2, Surf6, Ddx31, Gtf3c4, Ntng2, 6530402F18Rik, Miga2, Gm13427, Aif1l, Pomt1, ENSMUSG00000086216, Garnl3, Stom, Psmb7,
Gm13471, Gm28639, Gm13572, Cd302, Fign, Gm37666, Fastkd1, ENSMUSG00000084213, Zfp385b, P2rx3, Kbtbd4, Ndufs3, Cstpp1, Creb3l1, Nop10, ENSMUSG00000077705, Gm13986, Exd1, Oip5os1, Mapkbp1, Ehd4, AV039307, Ttbk2, Map1a, Pdia3,
Catsper2, Wdr76, Mfap1a, Hdc, Trpm7, Blvra, Morrbid, Ckap2l, Gm14023, Il1a, Vps16, Pced1a, Ap5s1, Rnf24, Smox, Gm14282, Shld1, Crls1, Gm14104, ENSMUSG00000085709, Tasp1, Gm11759, Crnkl1, Cd93, Apmap,
Acss1, Abhd12, 6820408C15Rik, Zcchc3, 1700030C14Rik, Tspyl3, Pofut1, Plagl2, Pxmp4, Gss, ENSMUSG00000085010, Myh7b, Sack1d, Dhx35, Gm826, Ttpal, ENSMUSG00000087129, Rbpjl, Snx21, Stau1, Pard6b, Mims2, Aurka, Cstf1, ENSMUSG00000087442,
Lsm14b, Osbpl2, Gid8, Ppdpf, Uckl1os, Uckl1, Prpf6, Oprl1, Polr3k, Gm43834, ENSMUSG00000082766, Hltf, Naaladl2, Rpl22l1, ENSMUSG00000103827, Usp13, Exosc9, Gm38357, ENSMUSG00000103284, Gm38034, Gm42899, Frem2, ENSMUSG00000105444, Ufm1, Trpc4,
Selenot, Slc33a1, Mir8120, Kpna4, Gm37256, Rxfp1, Tmem144, Gask1b, Gm16000, Tmem131l, Trim2, Etv3, Lamtor2, Khdc4, Gm43714, Zbtb7b, Il6ra, Gm42809, Tpm3, Slc39a1, S100a3, Them5, Rorc, Riiad1, BC021767,
Pi4kb, Vps72, Sema6c, Sf3b4, ENSMUSG00000097204, ENSMUSG00000087610, Fmo5, Trim45, Mab21l3, Gm43062, Gm42696, ENSMUSG00000104835, Dram2, Cept1, Ahcyl1, Dph5, A930005H10Rik, Gpr88, Gm42664, ENSMUSG00000057359, Mir760, ENSMUSG00000105057, Bcar3, Synpo2, Mettl14,
Snora24, ENSMUSG00000104960, Gm42515, ENSMUSG00000104579, ENSMUSG00000106130, Gm30648, Mir1895, ENSMUSG00000097911, Cisd2, Ube2d3, 4930539J05Rik, H2az1, Dapp1, 1110002E22Rik, Tspan5, Gbp3, Znhit6, Dnase2b, Ifi44l, Nexn, 5730460C07Rik, Rabggtb, ENSMUSG00000065463, Gm24494, Gm43400,
Acadm, Bpnt2, Clvs1, ENSMUSG00000085558, Pdp1, 1700123M08Rik, Nkain3, Gm11916, Gm11934, Dnaja1, Mir207, Sigmar1, Atosb, Creb3, Gba2, Rgp1, Gne, Zcchc7, Gm12470, Tmem38b, Ctnnal1, ENSMUSG00000089286, Zfp37, Prpf4, Cdc26,
Hdhd3, Rgs3, Orm3, Mpdz, ENSMUSG00000087540, ENSMUSG00000086293, Gm49891, Mysm1, ENSMUSG00000086251, Gm12708, Patj, Gm12682, Tmem59, Tceanc2, Yipf1, Tut4, Lrrc41, Uqcrh, Gm12951, Nasp, Akr1a1, Mutyh, Toe1, Urod, Eif2b3,
Kdm4a, Elovl1, Scmh1, Zfp69, Zmpste24, Rlf, Rragc, Gm12905, Ncdn, Tmem234, Eif3i, Kpna6, Tmem39b, 1700003M07Rik, Srsf4, Snora73a, Snora73b, Snhg3, Fam76a, Pdik1l, Syf2, Srrm1, 1700037C06Rik, Gm13001, Pla2g5,
Micos10, Aldh4a1, ENSMUSG00000095878, Gm13031, Necap2, Pramel12, Dffa, Gpr157, Park7, Plekhg5, Ssu72, Ccnl2, Gm16008, Mir429, Plekhn1, Noc2l, Steap1, Dmtf1, Gm42675, Gm29254, Phtf2, Tmem60, Orc5, 6030443J06Rik, Abcb8,
Fastk, ENSMUSG00000104190, ENSMUSG00000092344, ENSMUSG00000089975, ENSMUSG00000093302, Ube3c, Dnajb6, ENSMUSG00000053121, Mir1960, Kcnk3, Gm43809, Mrpl33, Babam2, Gm10463, Maea, Gm43851, Poln, Haus3, Rnf4, Sh3bp2, Add1, Mir7036b, Nop14, Grk4, Lrpap1,
Stk32b, Gm20052, Slc2a9, Wdr1, Cpeb2, Cd38, Med28, 5033403H07Rik, Pcdh7, Smim14, Gm43552, ENSMUSG00000107195, Uchl1, Uchl1os, Gm42466, Yipf7, Nfxl1, Tec, Cwh43, Cracd, ENSMUSG00000103529, Pf4, Gm43086, Cxcl10, Cnot6l,
Gm33370, Gm33100, ENSMUSG00000098711, ENSMUSG00000098793, Abraxas1, Gm43514, Gm22557, Dgkq, Idua, Ankle2, ENSMUSG00000104970, Ttc28, ENSMUSG00000105376, Kctd10, Ube3b, Oasl2, Hspb8, Taok3, Ddx54, Ptpn11, Gm42917, Cux2, Myl2, Gm42830, Gm43360,
Bcl7a, ENSMUSG00000087336, Gm43797, Vkorc1l1, ENSMUSG00000107322, Vps37d, Ssc4d, 4933404O12Rik, Ufsp1, Mir8116, Zkscan1, Cnpy4, Taf6, Gpc2, Stag3, Gm43720, Sun1, Get4, Gm42424, Radil, Tnrc18, ENSMUSG00000097287, Eif2ak1, Gm43563, Rnf6,
Gtf3a, Slc46a3, Hsph1, Gm52977, Gm23641, Glcci1, Tmem106b, Gcc1, Ahcyl2, Klf14, Gm13844, Gm13848, Gm43154, Akr1b7, Gm13860, Slc23a4, Mtpn, ENSMUSG00000104326, Tcaf1, Cbx3, ENSMUSG00000108145, Hotairm1, ENSMUSG00000108081, Vmn1r4, Fam13a,
Gm31520, Rnf103, Gm20536, Pcgf1, Ino80b, Nagk, Gm44127, Pcyox1, Gm28720, Gm43936, Mxd1, Aak1, 2610306M01Rik, Sec61a1, Gm45217, Nr2c2, Kbtbd8, ENSMUSG00000085413, Lmod3, Setmar, Gm44193, Rad18, Tamm41, Rassf4, Lrtm2,
Gm44124, Usp18, 1700063H04Rik, Apobec1, Slc2a3, Tnfrsf1a, Foxm1, Rhno1, Gm43982, Gm17088, Gm17089, Borcs5, ENSMUSG00000108196, Crebl2, Gpr19, Fam234b, ENSMUSG00000088409, Arhgdib, Pik3c2g, Slco1c1, Golt1b, St8sia1, Itpr2, Gm44085, Mrps35,
Ergic2, 4732416N19Rik, Tfpt, Prpf31, Rps9, Tnnt1, Hspbp1, Isoc2a, Zfp787, Zfp78, Rnf225, Trim28, Selenow, Nop53, ENSMUSG00000093249, Bicra, Tmem160, Gipr, Nectin2, Igsf23, Smg9, Plaur, Zfp428, Rps19, Pafah1b3,
B9d2, Numbl, Zfp60, Zfp607a, Zfp974, Plekhg2, Pak4, Acp7, Mrps12, Sars2, 1700020L13Rik, Wdr62, Cox6b1, Hpn, Kctd15, Cebpg, Lrp3, Slc7a9, Dpy19l3, Etfb, Etfbl, ENSMUSG00000108322, Emc10, Garin5a, Gm15545,
Prmt1, Rras, Snord32a, Rpl13a, Ntf5, Izumo1, Herc2, Gm34121, Synm, ENSMUSG00000109021, 6030442E23Rik, Gm44758, Chd2, ENSMUSG00000087896, Iqgap1, Sec11a, Platr32, Sh3gl3, Gm45089, ENSMUSG00000109383, Tmc3, 2310010J17Rik, Gm26862, Gucy2d, Serpinh1,
Ppme1, C2cd3, Gm37716, Mrpl48, Xntrpc, Rnf121, Xndc1, Or55b3, Or51s1, Gm45885, Smpd1, Adm, Ctr9, Far1, Sox6, Snord14a, Rps13, Gm44777, Gm45236, Gde1, Vwa3a, Gm44661, Gm15774, Slc68a2, Cdr2,
ENSMUSG00000108452, Nsmce1, Gm17136, Spns1, Ino80e, Hirip3, Kctd13, Gm45110, Gm39090, Fbxl19, Orai3, Stx4a, Itgad, Tgfb1i1, Ate1, Gm44647, Lhpp, ENSMUSG00000050066, Glrx3, Stk32c, Nkx6-2, Bet1l, Ric8a, Ifitm1, Ptdss2,
Tspan4, Gm45416, Ap2a2, Gm16982, Mob2, ENSMUSG00000109936, Kcnq1ot1, Nap1l4, Tnfrsf22, Mrgpre, Gm44999, Zfp358, Mcoln1, Gm25169, ENSMUSG00000108941, Gm44516, Tnfsf13b, Gm15353, Gm25014, Plat, Mir486, Mir3107, Golga7, Gm45412, Gm24335,
Ido2, Adam5, 2310008N11Rik, ENSMUSG00000097776, Mak16, Dctn6, Gm45301, ENSMUSG00000080592, Gm6213, B430010I23Rik, Mtus1, Asah1, Lrp2bp, Snx25, Acsl1, Wwc2, Palld, ENSMUSG00000088132, Tll1, Klhl2, Zfp964, Zfp963, Gatad2a, Uba52, Fkbp8,
Pgpep1, Rpl18a, Colgalt1, Zfp617, Klf2, Calr3, Ednra, 1700092C02Rik, Rbmxl1, Asf1b, Gm10644, Dcaf15, Gadd45gip1, Rnaseh2a, Get3, Dhps, Lonp2, Gm10637, Heatr3, ENSMUSG00000055968, Mir7071, Brd7, Rbl2, Gm45290, Nup93,
Katnb1, Gins3, Ces3b, Matcap1, ENSMUSG00000110611, Edc4, Psmb10, Gm20686, Dhodh, St3gal2, Gabarapl2, ENSMUSG00000097812, Banp, Gm27011, ENSMUSG00000110656, Gm45743, Sipa1l2, Irf2bp2, Dcun1d5, Dync2h1, Mmp27, Ccdc82, 1700019J19Rik, Vstm5, Zfp317,
Dnmt1, Mrpl4, Fdx2, Gm49373, Plppr2, Bmper, Zbtb44, ENSMUSG00000111673, Fli1, Rpusd4, Sir2l1, Gm25630, Gramd1b, Mir100hg, ENSMUSG00000111462, Oaf, Cbl, Nlrx1, Sdhd, Timm8b, Cul5, Gm16124, Tnfaip8l3, Ptpn9, ENSMUSG00000074284,
Man2c1, Man2c1os, Cox5a, Rplp1, Anp32a, ENSMUSG00000095892, Parp16, Pdcd7, Oaz2, Trip4, Tpm1, Aldh1a2, ENSMUSG00000097211, Gm23057, ENSMUSG00000104273, Unc13c, ENSMUSG00000099094, Slc17a5, Tent5a, Tpbg, Me1, A330041J22Rik, Syncrip, Gm5370, Rbp2,
Gm37962, Uba5, Acad11, Ackr4, Dusp7, Rbm5, Lamb2, Qrich1, Gm49209, Trex1, Nme6, ENSMUSG00000070282, Map4, Ccdc12, Cmtm6, ENSMUSG00000080848, Exog, ENSMUSG00000111639, Zbtb47, ENSMUSG00000097820, Limd1, 2010315B03Rik, Usp27x, Gm14379, Praf2,
Otud5, Hdac6, Rbm3, Rbm3os, Tbc1d25, Maoa, Syn1, Zfp300, Klhl13, Ndufa1, Rnf113a1, Cul4b, Bcorl1, Rbmx, Idh3g, Ssr4, Rpl10, Gdi1, G6pdx, Mpp1, F8, Fundc2, Pcyt1b, Gjb1, Ogt,
Rlim, Uprt, Cysltr1, ENSMUSG00000082939, Diaph2, Rpl36a, Gla, Hnrnph2, Slc25a53, Prps1, Tsc22d3, Capn6, ENSMUSG00000105967, Acot9, ENSMUSG00000080394, Gm23786, Rbbp7, Tmsb4x, G530011O06Rik, Uty, Sox17, ENSMUSG00000097797, ENSMUSG00000079671, Cops5, Cspp1,
ENSMUSG00000083422, ENSMUSG00000094979, ENSMUSG00000101610, Gm38120, Ube2w, Ly96, Tmem14a, Kcnq5, Gm37906, Gm37591, Zfp451, Mir5103, ENSMUSG00000102336, Arhgef4, Smim39, Ankrd39, Gm37506, Inpp4a, Coa5, ENSMUSG00000089767, Eif5b, Gm16152, Rfx8, Gm16894, Tmem182,
ENSMUSG00000101299, Tgfbrap1, Poglut2, Bivm, Gm28893, Gm18303, Gm8326, Slc39a10, Gm37393, Tmeff2, Stat1, Gm28777, Gm18800, Stk17b, Hecw2, Hspd1, Hspe1, ENSMUSG00000100309, Nbeal1, ENSMUSG00000103822, Gm37039, ENSMUSG00000089546, ENSMUSG00000100811, Eef1b2, Ndufs1,
Fastkd2, Gm13754, Gm28981, Myl1, Gm29114, Ikzf2, Igfbp2, Arpc2, Rnf25, Stk36, Asic4, Slc4a3, ENSMUSG00000100553, ENSMUSG00000099364, Scg2, Gm36999, Gm28942, Agfg1, ENSMUSG00000093782, Krtap28-13, Itm2c, Htr2b, Gm45908, Dis3l2, Neu2,
Gm15373, Hjurp, ENSMUSG00000088371, Espnl, Gm17090, Klhl30, Hes6, ENSMUSG00000101995, Farp2, Stk25, Gm28536, Gal3st2b, St8sia4, Cntnap5b, Gm29013, Kdsr, ENSMUSG00000100457, 3830432H09Rik, Cfap221, Tmem37, Celrr, Nckap5, Acmsd, Cd55, ENSMUSG00000085526,
ENSMUSG00000100257, Yod1, Gm37954, Srgap2, Fam72a, Avpr1b, F730311O21Rik, Rbbp5, 6030442K20Rik, Plekha6, Etnk2, Sox13, Snrpe, Fmod, Ppp1r12b, Gm28277, Gm37333, Nav1, Gm37759, ENSMUSG00000097448, Gm28556, Gm37101, Dennd1b, ENSMUSG00000085361, Gm43544,
Glrx2, ENSMUSG00000096851, Ivns1abp, Lamc2, A830008E24Rik, Tor1aip1, Tor1aip2, Fam20b, Ralgps2, Tnr, Gm38039, Gm38060, Gm24988, Gm37052, Gm37729, Vamp4, Fmo4, ENSMUSG00000092188, Gm37644, ENSMUSG00000103383, Gm18186, ENSMUSG00000105249, Pou2f1, Tmco1, Mgst3,
Lrrc52, Rxrg, Rgs5, Uap1, Gm37748, Gm37502, Dusp12, Gm10522, Dedd, Pfdn2, Nit1, Alyref2, ENSMUSG00000094668, Igsf8, Ackr1, Ifi207, Ifi205, Or6p1, Fh1, Gm17966, Gm36992, ENSMUSG00000086350, Gm24919, Drc8, Coq8a,
ENSMUSG00000055676, Gm37033, Nvl, Gm5533, Gm37542, Disp1, ENSMUSG00000103478, ENSMUSG00000103942, Slc30a10, Gm2061, A730004F24Rik, Tgfb2, Gm29491, Rrp15, ENSMUSG00000097784, Gm55759, Esrrg, Prox1, Gm28172, D730003I15Rik, Ppp2r5a, Sertad4, Utp25, Gm38118, Gm37650,
Cd46, Cr1l, Fbxo5, ENSMUSG00000112179, Ulbp1, Lrp11, Sash1, Gm26674, ENSMUSG00000112494, Gm7198, Abracl, Rpl32l, Gm5420, Sgk1, E030030I06Rik, Eya4, Gm53002, Echdc1, ENSMUSG00000110830, ENSMUSG00000112707, Gm48045, Frk, Traf3ip2os1, Slc60a2a, Rpf2,
ENSMUSG00000038491, Wasf1, Cdc40, ENSMUSG00000085666, ENSMUSG00000111171, ENSMUSG00000111368, Gm47926, Lin28b, Gm47644, Cep85l, Micu1, ENSMUSG00000091184, Ddit4, Gm48074, Gm48086, ENSMUSG00000112710, Macroh2a2, Col13a1, Ddx21, Gm47257, Lrrtm3, Reep3, ENSMUSG00000074999, 4930563J15Rik, Mrln,
Gm48148, Snrpd3, Ggt1, Gstt2, Mif, ENSMUSG00000082234, Zfp280b, Dip2a, Sumo3, Agpat3, ENSMUSG00000112224, Hacl2, Gm47015, Ptbp1, Plppr3, Med16, ENSMUSG00000095023, Arid3a, Rps15, Atp8b3, Ap3d1, Sf3a2, Plekhj1, Tmprss9, Gadd45b,
Slc39a3, Zfr2, Cactin, Hmg20b, Mfsd12, Fzr1, Tdg, ENSMUSG00000090200, Gm40723, Timp3, Chpt1, Scyl2, 1500026H17Rik, Gm47591, Ikbip, Apaf1, Gm47084, Rmst, Nr2c1, Gm34574, ENSMUSG00000112544, Kitl, Lrriq1, Gm36997, Tmtc2,
Gm15663, Ppp1r12a, Atxn7l3b, ENSMUSG00000097185, Tbc1d15, Rab21, ENSMUSG00000112301, Ptprr, Frs2, Cpsf6, Slc35e3, Rap1b, Saxo6, Hmga2, 4921513I03Rik, Gm48202, Gm15961, Gm4478, Gns, Tbk1, Gm48878, Ppm1h, Mir8104, Mon2, Gm47837,
Slc26a10, Mars1, Gm48815, Stat6, ENSMUSG00000040195, Zbtb39, Rdh1, Rdh16f1, Snord59a, Nabp2, Cdk2, Tmem198b, Ormdl2, Sarnp, Itga7, Patz1, Pes1, Sec14l2, Sf3a1, Ccdc157, Castor1, Zmat5, Uqcr10, Gas2l1, Ewsr1,
Rhbdd3, Pold2, Myl7, Nudcd3, A730071L15Rik, Ddx56, H2az2, Nacad, Tns3, Fignl1, 8430419K02Rik, Spred2, ENSMUSG00000085035, Cep68, Slc1a4, Gm12034, Sertad2, Lgalsl, Gm12037, ENSMUSG00000093168, Gm12050, B3gnt2, Ahsa2, Sanbr, Papolg,
Gm12064, Gm12065, Cfap36, Rtn4, Npm1, Mat2b, Nudcd2, A230004M16Rik, Pwwp2a, Adra1b, Ebf1, Gm37695, ENSMUSG00000076031, ENSMUSG00000081251, Havcr2, Timd6, Cdk2ap1rt, Mrnip, Mgat4b, Sec24a, Sar1b, Hspa4, Lyrm7, Atox1, Mrpl22,
Sh3bp5l, H2bc27, Iba57, Rai1, Mief2, Mir5100, Kcnj12, Usp22, Aldh3a1, Gm12272, Grap, Cenpv, Zfp287, Pmp22, ENSMUSG00000085113, Elac2, C78197, Per1, Kcnab3os, Cyb5d1, Naa38, Trp53, Atp1b2, Fxr2, Mpdu1,
Mir1934, Eif4a1, Polr2a, Gps2, Med11, Gm12317, Pld2, ENSMUSG00000072768, Mink1, Pfn1, Kif1c, Inca1, Ankfy1, Rpa1, Smyd4, Prpf8, Rilp, Slc43a2, Myo1c, Gm16075, Rph3al, ENSMUSG00000080701, Timm22, Slc6a4, ENSMUSG00000087398,
Gm45027, Eral1, Fam222b, Slc46a1, Ccnq, Lgals9, Ksr1, C030013C21Rik, Ccl7, Slfn5, Slfn14, AA465934, Rasl10b, Taf15, Acaca, Mir5110, Bcas3os2, Brip1, Mir21a, Vmp1, Ptrh2, Gdpd1, Gm11479, ENSMUSG00000088184, ENSMUSG00000098641,
ENSMUSG00000104896, Mtmr4, Or4d1, Gm23507, Scpep1os, Dgke, Pctp, Nme2, Luc7l3, Itga3, Kat7, Gm11520, Fam117a, Gm11521, Mir7235, Cisd3, Pcgf2, Fbxl20, Cdk12, Stard3, 1700003D09Rik, Nr1d1, Casc3, Rara, Krt222,
Krt10, Krtap4-16, Krtap9-22, Krtap31-1, Jup, Mir7116, Acly, Stat5b, Atp6v0a1, Ramp2, Vat1, ENSMUSG00000065944, Dusp3, Cfap97d1, Nags, ENSMUSG00000087339, Tmem101, Tmub2, Slc25a39, Gjc1, Fam187a, Plcd3, Acbd4, Hexim2, Kcnh6,
Map3k3, Smarcd2, Gm11706, Abca6, Fdxr, Mif4gd, Slc25a19, Grb2, Wbp2, Rhbdf2, Snhg16, St6galnac2, Srsf2, Mfsd11, Tmc6, ENSMUSG00000088119, Cbx4, Ccdc40, Tbc1d16, Slc38a10, Gm11770, ENSMUSG00000085501, Mcrip1, Pcyt2, Mafg,
Slc16a3, Qtgal, Dtnbos, Hs1bp3, Slc7a15, Gm47391, Laptm4a, Gm34637, Platr19, Gm4804, ENSMUSG00000113930, Rock2, ENSMUSG00000113669, 4933409F18Rik, Trappc12, Eipr1, Atxn7l1, Gm18442, Pnpla8, Gm47096, Gm35818, Sptssa, Slc25a21, Mipol1, Prps1l3,
Clec14a, Pnn, ENSMUSG00000099250, ENSMUSG00000105145, ENSMUSG00000105398, Arf6, ENSMUSG00000052673, Slc38a6, Gm11042, ENSMUSG00000113031, Gm39473, Syne2, Churc1, Gm35041, Gm17195, Zfyve26, Gm5654, Srsf5, ENSMUSG00000112880, Med6, Pcnx1, Gm48242, Rgs6, Dpf3, ENSMUSG00000113431,
Acot1, Mideas, Zfp410, Gm47484, Vsx2, Abcd4, Ltbp2, Ylpm1, Tmed10, Gm47819, Fos, Jdp2, Gpatch2l, Cipc, Gm48806, Gm40538, Dio2, Gm26512, Zc3h14, ENSMUSG00000113102, Dglucy, Gm53034, Trip11, ENSMUSG00000093579, Gm47042,
Ifi27, Serpina10, Serpina4-ps1, Serpina5, ENSMUSG00000091573, Serpina3l-ps, Syne3, Bcl11b, Setd3, Degs2, Slc25a29, ENSMUSG00000112981, Wars1, Wdr25, DQ267102, Ppp2r5c, Hsp90aa1, Wdr20, Gm26912, Kif26a, A530016L24Rik, Siva1, Cdca4, Pacs2, Ptprn2,
ENSMUSG00000114030, ENSMUSG00000096107, Gm47813, Akr1c19, Akr1c20, Gm35413, Pitrm1, Pfkp, Wdr37, ENSMUSG00000113543, Zmynd11, Gm47322, Gm30239, Prl2c3, Lyst, B3galnt2, Inhba, Rala, ENSMUSG00000113528, Elmo1, Zscan12, Nkapl, H1f5, Abt1, H3c6,
H3c4, ENSMUSG00000105924, H3c1, Trim38, ENSMUSG00000105874, Gmnn, Aldh5a1, ENSMUSG00000086448, Cdkal1, ENSMUSG00000087276, D930007J09Rik, Gm11382, Serpinb6c, 1700011B04Rik, ENSMUSG00000114251, ENSMUSG00000114340, Gm47751, Snrnp48, Txndc5, Bloc1s5, Gm47400, Gm47348, Phactr1, Jarid2, Rnf144b,
A930002C04Rik, Id4, A330033J07Rik, ENSMUSG00000095214, Fgd3, Nxnl2, S1pr3, Gm22806, Higd2a, Nop16, Grk6, Pdlim7, Fam193b, Tmed9, Txndc15, Hnrnpk, Rmi1, Gm48397, Platr25, ENSMUSG00000096098, Gm5141, Aopep, ENSMUSG00000113257, Fancc, Gm47418,
Rslcan18, Zfp456, Gm28041, Zfp429, Zfp738, Zfp65, Tent4a, ENSMUSG00000113790, D030007L05Rik, Mrpl36, Lpcat1, Slc6a3, Clptm1l, Zfp72, ENSMUSG00000086743, ENSMUSG00000081816, Nr2f1os, Cetn3, ENSMUSG00000097793, ENSMUSG00000114634, ENSMUSG00000050334, Gm27044, ENSMUSG00000106360, Atp6ap1l, Rps23,
Fam169a, Gm48881, ENSMUSG00000097932, Gm29501, Gm35215, ENSMUSG00000097828, Smn1, Ccdc125, Gm41043, ENSMUSG00000114846, Trim23, Lrrc70, ENSMUSG00000077261, 3830408C21Rik, Gm38397, ENSMUSG00000114307, Gm15286, Slc38a9, Gm47850, Fst, Gm47040, Mrps30, ENSMUSG00000097411, Hmgcs1, Zbtb35,
Rpp14, Mnd1-ps, ENSMUSG00000089785, Ptprg, Il3ra, Gm48860, Top2b, Gm21738, Cfap70, Ppp3cb, 1810062O18Rik, Sec24c, Vcl, Samd8, Gm23502, ENSMUSG00000048628, ENSMUSG00000089887, Zmiz1, Gm47920, Mir3075, Gm34059, Il17rd, Erc2, ENSMUSG00000088682, Gm48003,
Tkt, Stimate, ENSMUSG00000077797, Ankrd28, Gm49309, Dph3, Oxnad1, Gdf2, Gm24998, Gm30556, Ghitm, Mat1a, Gm49184, Fermt2, Gm15601, Ddhd1, Mir5131, Gm15218, Gm15222, Gm48917, ENSMUSG00000115410, Mir378c, ENSMUSG00000114977, Fbxo34, 4930447J18Rik,
4933429O19Rik, Naa30, Osgep, Apex1, Gm49342, Pnp, Rnase12, Gm49076, Tmem253, Or5au1, Gm8586, Tox4, Rab2b, Trdv2-1, Trdv4, Traj38, Traj28, Traj26, Traj25, Ajuba, Myh6, Mhrt, Gm31251, Ap1g2, Tm9sf1,
Gm49747, Mdp1, Khnyn, Gzme, Xpo4, Sap18, Mir3077, ENSMUSG00000115627, Ebpl, Dleu2, ENSMUSG00000097997, ENSMUSG00000098626, Fam124a, Gm18146, Sox7, Gm41177, Gm48449, Elp3, Scara3, Gulo, Trim35, 1700001G11Rik, Adra1a, Kctd9, Cdca2,
Dock5, ENSMUSG00000114396, Rhobtb2, Egr3, Fhip2b, Rubcnl, Cog3, Gm30246, Dgkh, Pcdh17, Gm9275, Pcdh9, Gm49218, Uchl3, ENSMUSG00000053821, Scel, Gm6145, Gm36107, Gm23437, Uggt2, Gm16835, Gm49031, Fbxo4, Card6, Gm20957,
Gm49207, Prlr, Dnajc21, Brix1, Rad1, Cdh12, Gm6330, Trio, Marchf6, Cmbl, Cct5, Atpsckmt, Tspyl5, Stk3, Gm34150, Ywhaz, Gm35019, Gm22353, ENSMUSG00000096567, ENSMUSG00000115525, Gm24789, Gm49786, ENSMUSG00000095297, Dcstamp, Abra,
Angpt1, ENSMUSG00000097805, Eif3e, Emc2, Gm10373, Gm19303, Eif3h, Atad2, ENSMUSG00000115062, Washc5, Nsmce2, ENSMUSG00000097493, Ccn4, ENSMUSG00000093387, Peg13, ENSMUSG00000115332, Hsf1, Bop1, Dgat1, Cpsf1, Vps28, Polr2f, 1700088E04Rik, Ddx17, Gm49520,
Gtpbp1, Cbx6, Npcd, Zc3h7b, Smdt1, Arfgap3, Bik, Pnpla3, Mir6392, Phf21b, Siral2, Gm49539, Cdpf1, 1810021B22Rik, Plxnb2, Cpt1b, ENSMUSG00000116237, Pus7l, Irak4, 4833422M21Rik, Slc38a4, Slc48a1, Pfkm, Gm49437, ENSMUSG00000116506,
Mcrs1, Gm16537, Tfcp2, Smagp, Slc4a8, Tmdd1, Acvr1b, Tns2, Slc61a1, Hoxc12, Cmarr, D930007P13Rik, Zfp597, Gm20695, ENSMUSG00000085048, Dnaja3, Hmox2, Mgrn1, Anks3, Dnaaf8, Rogdi, Glyr1, Ubn1, Carhsp1, Usp7,
Rpl39l, Nubp1, Clec16a, Gspt1, ENSMUSG00000085732, Mir193b, Bfar, Pphln1-ps1, Mpv17l, Pdxdc1, Abcc1, Spidr, Sdf2l1, Dgcr8, Arvcf, Gp1bb, Cdc45, Ufd1, Gm20615, Eif2b5, Polr2h, 2510009E07Rik, Map3k13, 1300002E11Rik, Fetub,
Rtp2, Lpp, Gm24440, Mir28a, A230028O05Rik, Il1rap, Ostn, Fgf12, Xxylt1, Ppp1r2, ENSMUSG00000116617, Gm49736, ENSMUSG00000116793, Gm25848, Rnf168, Gm26769, Rubcn, Gm49702, Sec22a, Gm23518, Parp14, Parp9, Dtx3l, Gm49662, 4930565N06Rik,
Fbxo40, Hgd, Btnl12, Timmdc1, Tmem39a, 4932412D23Rik, Zdhhc23, Gramd1c, Plcxd2, ENSMUSG00000095243, Dppa2, Ift57, Bbx, Gm29686, Tmem45a, Gm15839, Col8a1, Dcbld2, ENSMUSG00000086827, Riox2, Crybg3, Nsun3, Pros1, Gm22163, ENSMUSG00000116643,
Nrip1, Gm10791, Map3k7cl, ENSMUSG00000116885, Scaf4, Paxbp1, 4931406G06Rik, Olig1, Ifnar1, Gm7860, Mrps6, Slc5a3, Gm49711, Smim11, ENSMUSG00000051297, ENSMUSG00000116846, Cbr3, Dop1b, Pigp, Ttc3, ENSMUSG00000117289, C2cd2, Dynlt1c, ENSMUSG00000023809, Mpc1,
ENSMUSG00000117227, Agpat4, Afdn, Zfp51, Gm49691, ENSMUSG00000098164, Zfp40, 6330415G19Rik, Zfp13, Gm53023, Flywch1, ENSMUSG00000117488, Atp6v0c, Ccnf, Abca3, Pgp, Tsc2, Nthl1, Jpt2, Fbxl16, Mrpl28, Gm49983, ENSMUSG00000118107, Dusp1, Ggnbp1,
Bak1, Ilrun, Scube3, ENSMUSG00000002250, Fance, Fkbp5, Gm49839, Clps, ENSMUSG00000087693, Gm23887, Trp53cor1, Mtch1, Abcg1, Ndufv3, 2310015A16Rik, ENSMUSG00000088406, Pdxk-ps, Akap8, Cyp4f15, Zfp871, ENSMUSG00000091968, Zfp799, Gm50050, Rab11b, ENSMUSG00000090952,
ENSMUSG00000092602, Hsd17b8, Gm50336, Brd2, Tap1, Psmb9, Rnf5, Tnxb, Zbtb12, Hspa1b, Clic1, Ddah2, Csnk2b, Gpank1, Lta, Mir6974, H2-Q7, Cchcr1, Tcf19, Ddr1, Mdc1, Dhx16, Mrps18b, Mir1894, ENSMUSG00000092368,
H2-T22, Gm6034, Gm20391, ENSMUSG00000092556, ENSMUSG00000106106, Slc25a27, Cyp39a1, ENSMUSG00000096425, Hsp90ab1, Slc29a1, F630040K05Rik, Gtpbp2, Polh, Xpo5, Dlk2, Pex39, Ubr2, Apobec2, Daam2, Gm18735, Sgo1, Crb3, Gm49862, Pja2, Ndufv2,
Dlgap1, Tgif1, Ndc80, Wdr43, ENSMUSG00000117637, E330032C10Rik, Ehd3, Xdh, Memo1, Slc30a6, Yipf4, Birc6, Ttc27, ENSMUSG00000092979, ENSMUSG00000117047, Morn2, Rpl21-ps7, Plekhh2, Six2, Calm2, ENSMUSG00000117486, Gm22542, Bambi, Lyzl1, ENSMUSG00000117519,
Kif5b, Rab18, Wac, ENSMUSG00000117505, Colec12, Usp14, Rock1, Mir1b, ENSMUSG00000095438, Mir1a-2, Gata6os, Gprasp3, Impact, Dsg1a, Trappc8, Rnf138, Nol4, Mapre2, ENSMUSG00000084472, Syt4, Polr2d, Gm26533, Fam13b, Nme5, Etf1,
Dnajc18, Sting1, Cxxc5, C330008A17Rik, 4930471G03Rik, Hbegf, 3222401L13Rik, ENSMUSG00000103081, Prelid2, Gpr151, Scgb3a2, Dcp2, Ythdc2, Trim36, Ap3s1, Atg12, Commd10, ENSMUSG00000117588, Gm5095, Srfbp1, ENSMUSG00000118240, Zfp608, Gm4221, Phax, Aldh7a1
